# PTEN (phosphatase and tensin homolog) (part 1 of 5)

Organism: Homo sapiens
Source: GTRD 20.06
Method: at least one ChIP-seq meta-cluster of the factor in the promoter, -1000 to +100 bp from the transcription start site

Bound genes (13440):
CDKL3, DEXI, PRSS41, ENSG00000258463, THAP12, ENSG00000269469, AC134312.6, HLA-L, TSPAN17, RXFP1, Z94721.1, ENSG00000156273, MMAB, REX1BD, LINC02022, AMN1-AS1, APEX2, PRRG2, C1DP5, LINC02035, KANSL2, SACK1F, PIGV, TONSL, RNY1P11,
COL11A2, MUC5B, PGPEP1, REN, TNFSF12, PEX5L, ENSG00000227799, ANXA7, BYSL, AC068580.1, FAF1, CLDN1, LIN28B, SLC38A7, ME3, ZSCAN1, AL139384.2, GOLGA1, GIT2, DPYD, FLT3, LOC388282, GTPBP6, ENSG00000259717, SERHL2,
PLAAT5, ENSG00000267533, INTS1, DNAJC3-DT, STAT3, TESC, ENSG00000227014, RBKS, ENSG00000231770, OTUD5, SNX1, INCA1, RASGEF1B, ENSG00000205215, SLC27A3, EIF2AK1, VIPR1, ENSG00000261442, DISP2, MCMBP, ENSG00000272078, HSPA9, AC009522.1, RNH1, MECR,
PIP4P1, PRR35, ENSG00000262903, CPT1B, ENSG00000234590, MMP14, SH3GL3, KLF14, ENSG00000226864, ENSG00000226557, ENSG00000267552, ARFGAP2, ATP6V1C1, CCSER2, HYOU1, LHFPL3, IREB2, NOL9, MTREX, CA10, ENSG00000255726, ZNF2, TMEM187, HOXD1, SNTB2,
ENSG00000237682, ATP6V1C2, ADCY1, TYW3, AC010997.3, MICOS13, ST3GAL2, RSPO1, ENSG00000283321, MEF2C, TBC1D24, RTKN2, EIF5A, ENSG00000267147, XPO7, ENSG00000254732, CRABP2, CCNG2, PIK3R1, NAP1L1, RIPOR1, GRIN3B, G6PC3, RBM14, ENSG00000186448,
DNAJC16, GPATCH8, LAMTOR5-AS1, WNT10A, WDR86, LRRC37B, CPT2, ENSG00000274800, ALDH1A2, BTG2, SNORA13, DMD, LYNX1, ENSG00000251467, PLA2G4E-AS1, TCF25, LIMS1, MAK16, SAFB, FOXM1, COQ10A, RASSF8-AS1, HOXA13, ZNF768, IRX4,
ERG, ZBTB7C, ACSL6, ENSG00000255916, TRIM35, TRIB3, LY6D, PNCK, LOC124900372, WTIP, OPN3, SARAF, CRYBG3, RNF139-DT, CAV2, PRRT3-AS1, VMA22, DIRAS1, LOC107986837, LYRM2, FOXI2, TAT-AS1, AC011474.2, SUPT5H, LOC100506235,
CNOT3, ENSG00000225422, BOP1, MYCBP2-AS1, ENSG00000267676, ZNF496, LINC00466, RPL37, VSTM2B, BCR, ZNF8-ERVK3-1, ENSG00000282940, CHST6, NDUFB2-AS1, NOXO1, ALDH1L2, ANGEL1, CERS1, HSD11B1, SSH2, FHIP2A, RALYL, PIWIL4-AS1, GGTA1, RN7SL525P,
CHRDL1, PRCD, DNAH11, CADPS2, GHSR, MAL2, LRRC8E, PYCARD, ABCD4, OSR1, SPHKAP, ITPR1, ZNF511, ZFP36, KDM4C, GAK, RNFT2, FNTA, PRC1, ENSG00000233243, ENSG00000239523, LRRC4B, AC113398.2, CCDC32, ENSG00000283590,
RCC1, AP4S1, YIPF1, YWHAH, CEP290, ANO2, CHST15, DGCR6L, AGAP1, RPL5, STX3, LRIG3-DT, ZER1, TAF4B, CLN8, RBFOX3, ENSG00000248092, PPP6R2, SHLD2, ZNF483, PAICS, RNU6-424P, ZNF516, XRCC5, PARP12,
VPS54, RNF157, ENSG00000226822, CYB5R1, LINC00933, CLDN11, GCN1, ENSG00000258384, ENSG00000234233, ENSG00000257199, GJA4, TIAM2, LINC01089, LRRC37A6P, DUOX1, AC037486.1, ENSG00000267395, FSTL1, CALHM2, AC017053.1, TMEM176B, HNRNPUL1, PPP4R3A, ARMH3, TSLIG3C,
ENSG00000258465, ENSG00000270598, RILP, LINC00467, PGM1, PPP1R35-AS1, QSER1, TRABD2B, ATP6V1G2-DDX39B, AP4E1, ENSG00000279058, CYP2R1, NDUFC2-KCTD14, GCC2-AS1, SRP68, CTSZ, AC079598.1, INSYN2A, R3HDM2, PSMC5, EVC2, SORBS3, ENSG00000198948, RAP2C, TSC22D3,
ENSG00000197536, CDYL2, GABRQ, RASAL1, DENND4B, ZNF514, CLUH, SAXO5, MED13L, XPO4, TOP1, PTPDC1, CHL1, TMEM237, ADAMTS18, ENSG00000279504, ENSG00000224988, SYCE3, GS1-24F4.2, KAT6B, FAM181A, LINC02256, LRRK2, ENSG00000249572, RAP2CP1,
OST4, ENSG00000240621, AC123912.4, BAX, MIR4688, COL5A3, ENSG00000214867, ARHGAP8, PUS7L, PTPRS, DHX15, AGGF1, MVD, BCL2L12, MBNL3, RBM11, ITGB8-AS1, ENSG00000273249, ADNP, NAT14, CDX1, EPM2A-DT, C8orf33, UFM1, ERP44,
FOXP2, TTLL3, MAP7D1, EIF3F, TSPY26P, ITGA4, AVPR1A, RPS13, ARL6IP5, ROBO3, ZFAND4, CHPT1, ZNF609, ENSG00000206120, SCRT1, ERBB3, LRRC37A16P, TCEA1, LINC01686, LOC105374989, ATP5F1C, RNU4ATAC16P, ENSG00000230124, GSDME, TSPAN9,
C20orf173, ECEL1, Y_RNA, MYRF, RAB1B, SLIRP, TCF12, CUX1, LOC112268270, CDKN2B, ST8SIA6, ENSG00000242686, FBXL20, PLEKHM3, TBX10, SNX13, ENSG00000148362, EPC1-AS1, SEC62, NOMO3, LINC01419, GRINA, FGD4, ENSG00000250159, CT75,
ENSG00000280242, MAP3K2, HTRA2, PIK3CB, R3HDM2-DT, POGLUT1, BPNT2, PIP4K2A, ENSG00000255111, ENSG00000250039, ST8SIA1, PCNT, MARCHF10-DT, TCF4, TIMM22, CRYBB2P1, SLC9A7P1, ITGB3BP, ZNF641, INSIG1, RALGAPA1, CD63, PNMA3, HIP1R, LINC00934,
SLC24A4, TBL2, PTGR3, ENSG00000170919, DLGAP2, EMC3, RAMP2, MARCHF10, LPCAT4, CORO2A, ENSG00000276771, RSL24D1, SYNGR2, SERTM1, SIPA1, AC112907.1, ENSG00000174715, GLIPR1L2, PABPN1, VEGFA, ARHGAP44, NR2F2, OR8K4P, AC133550.3, SMAD1,
ANKRD13B, IDH2, PSMG4, LINC03234, AC079336.1, CDH3, DRGX, B3GNT7, NCOA7, NECAB1, ENSG00000245281, ETNPPL, LINC01925, VPS13A, HEY2-AS1, STKLD1, GCLM, ENSG00000229421, ENSG00000259867, USP38, CFAP92, NEK7, MMS19, ZBED4, INHBA,
ACD, NBPF3, RNF113A, ENSG00000260081, DNAAF8, GPR143, NAALADL1, AC018553.2, ZNF782, HAUS8, BASP1-AS1, ENSG00000266050, HOXB7, ARID4B, LRP6, RNU2-37P, B3GNT2, ENSG00000232022, RAPGEF4, ITGA7, CROCCP2, POU2F3, PER1, TBX6, RAB11A,
ARFRP1, SF3B3, KCNN1, CCNT1, AC007663.3, LYPLAL1-DT, ENSG00000237236, SNAPC4, THAP3, SNAI1, MUC19, AHRR, AC068446.2, ENSG00000282995, GNA13, AC002310.2, EEF1B2, CSPG4, ENSG00000260347, TUBD1, VIP, SMYD3, AC112495.1, HFM1, POU2AF1,
SS18L2, ENSG00000255992, AC087752.3, AP001020.3, LOC105372316, ZBTB10, NPPB, ENSG00000238275, CRHR1, APOB, AHNAK, CASKIN2, ANPEP, CEP170, ZMAT4, HIPK2, ITGA1, ILF3-DT, HYAL2, AC002310.4, DNAJA4-DT, CKS2, AMPD3, HECTD1, PLPP6,
ADAMTS7P3, ZNF710, TIPIN, ONECUT1, HP1BP3, ZNF414, ENSG00000182621, KDF1, UBAC2-AS1, MAF, GRIK4, NFKBIE, CACNA1D, ENSG00000272086, AL357314.1, ARSA, AC011603.3, OSBP2, LINC02731, PBX1, KLF17, CD300A, RPP14, RPL39, ARL6IP4,
MYO9A, PAX8, ABHD11, ZNF510, HOMER3, G0S2, HOTAIRM1, AC083880.1, ABCA4, LRRC63, APBA1, LINC00680, USP3-AS1, ENSG00000258427, IRAK3, TRAP1, TTI2, PANK2, ENSG00000216307, SDHAP2, SEC61B, DPM1, RASD2, CENPH, BRSK2,
TMEFF2, ENSG00000233825, PRR14, ENSG00000258038, SLC12A5-AS1, NTHL1, LRRC3-DT, SREK1, RHPN2, ALOXE3, COPZ2, CEP120, ENSG00000257599, RTCB, ENSG00000235655, ARID3B, AC126696.1, ZNF740, ENSG00000256007, TXNDC11, ENSG00000227018, QPCT, ZNF101, CAMKV, HAGLR,
GPR75, SULF2, ETNK1, RPLP2, MAFK, RPS2P32, ENSG00000226900, MPND, SLC26A11, PTK7, ENSG00000260101, PLEKHJ1, ENSG00000277502, CMTM4, TRMU, ENSG00000242267, ZCCHC18, FGF12-AS2, CCNA1, KYAT1, ZBTB25, MAEL, RASAL3, RN7SK, AC104996.1,
ROGDI, TMEM140, PHACTR2, ENSG00000244627, ENSG00000215440, LOC124904535, TMEM44, CLN5, WDR45, ALG14, ENSG00000248127, TBC1D25, SUPT6H, CDK17, MYH9-DT, AC079447.1, ZYG11B, PIP4P2, XAB2, FUCA2, MIR1470, B4GAT1-DT, DNAAF3, ITGB5, SLC30A8,
CATSPERD, ENSG00000280530, TMEM59L, PRR16, CPA4, CIAO2A, HDHD5-AS1, FMC1-LUC7L2, EP300, MIR4281, IL17RB, ZNF678, TRIAP1, NDUFV1-DT, ERAP1, ZNF341-AS1, SEC14L2, OBSCN-AS1, SMAD2, RPS6KA5, B4GALNT3, MAPK10, POLK, AKT2, DHX38,
KCTD1, INPP5E, MMP16, SYT14, TMEM74, ALG10B, ERLIN1, MIR193B, TDP2, DTX3L, HOXC13-AS, PLP2, CATSPERZ, CRYL1, MINPP1, RAB15, RFX6, DPY19L2P2, TMPPE, ENSG00000244153, MDH1, SGSM1, ZNF608, PRXL2B, KRT10,
CENPO, OSGEPL1-AS1, RN7SL504P, HECTD3, PEX26, SPTB, THAP7, PEX11G, IGFBP2, DMTF1-AS1, PIGP, ENSG00000224311, CBX3, TBCD, CCER2, NUDT17, KHDC1-AS1, AC068196.1, ENSG00000253379, CTCFL, KCNK15, CGRRF1, CRTC3, TRADD, ENSG00000149557,
LINC02356, NUDCD3, COA7, BORCS5, TMEM101, BMP7, PSEN1, ENSG00000268140, BICRA-AS2, MBOAT1, GFRA2, MELK, TSPAN15, H3Y1, SCO2, AL354892.1, HNRNPL, CCDC93, ENSG00000260493, CFAP99, CPT1A, GSX1, SH2B2, AL023881.1, GGN,
LSM3, SDC2, TBX3, ABCC5, AC145207.7, TRIM62, STIM1, KDELR2, DMRT2, PLK2, RASGRP1, QTMAN, ASB16-AS1, P2RX2, DHTKD1, GNB1-DT, MEGF11, ADNP2, CDK5RAP2, RPL14, ENSG00000229703, WDR90, GPCPD1, RASGRP2, SPON2,
DICER1-AS1, EDIL3, RGMA, NFIB, ARHGAP29, FYTTD1, ABL2, ZNF582, CNIH1, NAA50P2, TRBJ2-7, RASL11B, AP001595.1, LOC101928053, PDE8B, AC007656.2, ENSG00000223508, DPP10, MIR193BHG, AMPD2, FAM81A, RNGTT, SPCS3, TPCN2, AC080129.1,
ATAD3A, ENSG00000258256, ENSG00000247381, ENSG00000219186, CCSER1, SDC1, ENSG00000259374, CFAP184, PSRC1, PPP4R1, ENGASE, TEFM, DRD4, NDUFB8, ENSG00000243501, ENSG00000257657, ZNF546, PNPLA3, THSD4, MRPS34, NCOA6, LETM1, AL442128.2, CASTOR1, ZNF410,
AC145207.1, PTP4A2, ITGB2, TCEANC2, TUBGCP2, TOPBP1, COL6A4P1, SEMA3B, ENSG00000253288, PLIN5, TMEM179, C2, NTAN1, LHX6, REV1, HUS1, MAP3K3, ASAH1, FHIP1B, AQR, KLF16, ZSWIM6, IGFBPL1, SHCBP1L, LINC01342,
FERMT2, EXTL3, MEIS1, EPB41L4B, ENSG00000256950, ZEB1-AS1, RPL10A, CREB1, SRSF3, VAV3, C1orf53, SLC1A2, CIRBP, ENSG00000263212, KBTBD12, NLN, TSNAX, ZNF711, ROCK2, RBFA, HRH1, BAMBI, ASIC2, DGKZ, BAZ2A,
PTPRD-DT, GPR160, ST6GALNAC4, LINC02307, FCHO2, AL161772.1, COMMD6, MIR31HG, BHLHE22-AS1, PRKCB, CPEB2, ENSG00000220884, ENSG00000275630, AC124283.3, RNA5SP194, DDR1, TMC6, RNA5SP175, MDP1, BRD3, GRAP2, CAPRIN1, SLIT2, UBE2L6, MAGI1,
ENSG00000216676, RIF1, ENSG00000229766, VANGL1, FANCA, TKT, COL8A2, LRRC71, FAM24B, CCT6P1, LMNB2, METTL6, DBNL, NTF3, ELMO2, C8orf76, ENSG00000277553, ZNF346, ENSG00000256500, SLC35H1, AC099567.1, LINC00554, PFDN4, ABCD3, PSMD14-DT,
CIMAP1B, TTLL1, SLC25A52, PPL, RFC4, ARHGDIG, ZNF667-AS1, LOC100419684, CAMSAP1, MT1E, ENSG00000258273, ENSG00000248337, SLC9A4, ENSG00000279901, TTC4, STK32A, FAM217B, NHSL1, PSTPIP1, AC027088.1, ANKHD1-DT, ACTR2, RHBDL2, TTL, KAT7,
PAPOLA, RNY1, ENSG00000247735, GREB1L, AL606468.1, ENSG00000234636, ENSG00000273184, ENSG00000205794, GRK4, MIR4671, PCCA, ENSG00000234043, HSPA12B, TP53I11, TMEM132E-DT, ENSG00000253213, EBNA1BP2, MTSS1, ENSG00000260714, PHIP, CLDN23, NPDC1, JAK1, FRRS1, TIMP2,
SLC22A23, NDFIP2, NIPSNAP1, SLC35D1, TCF19, MVB12B, MEGF6, PRDM12, CMC4, WARS1, DPY19L1, SIRT5, COL27A1, RAB6A, MYL12-AS1, SALL4P4, METTL3, RAI14, AC068643.1, PSEN2, ENSG00000254670, AC000067.1, ENSG00000250692, DUSP12, SYTL1,
ESCO2, KMT5C, CCN5, CGB7, TRHDE, IFT140, PGLS, TLK2, RPS2P8, LINC02980, UBTD1, HAS1, ADAM20, ENSG00000279075, STX16-NPEPL1, PROCR, RNF212, TANC2, NFYC, FXN, E2F3, AL500522.1, ENSG00000271335, PIGH, PTEN,
SYS1-DBNDD2, ZFP41, KAZALD1-DT, METAP2, RHCE, OXTR, RARRES2P9, PLPP3, PER2, C17orf67, ENSG00000259943, SKOR2, ENSG00000118976, IVNS1ABP, RTTN, MOB1A, PTP4A3, UBE2D2, PPP1R21, ENSG00000180015, GRAMD4, AC063944.3, SLC9A1, ENSG00000253964, IQSEC1,
POLRMT, MRPL14, MIR1208, RBPJ, ENSG00000272619, JADE2, INTS6, HRAS, SYCE1L, CTDP1-DT, TERT, RAB11B-AS1, PLEKHD1, RBM44, ALDOC, ENSG00000250536, IQCH, ANKRD24, PDLIM5, PCDHAC1, LAMP3, ENSG00000228430, GJB3, TMEM182, ZC3H11A,
ENSG00000233974, ENSG00000234571, TNK2, GOLGA6L7, RNA5SP359, ENSG00000266904, CH25H, PTPRZ1, ENSG00000237716, ENSG00000226263, KANSL1, VPS9D1, OPRD1, PDE4DIP, STX8, ESYT3, GGCTP1, ESPN, ENSG00000280277, ENSG00000271040, SLC38A10, ZFTRAF1, TNPO1, YAE1, CKM,
ENSG00000250979, POLR3A, ENSG00000231744, TENT4B, FCSK, ZNF767P, ZDHHC3, MUC1, SLC22A4, BTBD19, TACR1, GRK6, SLC25A29, ENSG00000205534, PXDC1, LOC124907890, TIMM10, STAC3, ENSG00000256591, ATAD3B, UBTF, BCAN, CPLANE2, ENSG00000221990, ABCA1,
LINC01981, GRP, VSIR, PPIL1, SLC52A1, RPTOR, ZKSCAN1, PTPRK, LOH12CR2, ENSG00000241993, NCLN, TUBG1, PEBP4, RNU6-468P, TARBP2, ACTN2, DGKA, PLD5, FAM53A, AAK1, PARP1P1, LINC03052, MYO15B, CAMK2D, SAMD13,
PKNOX2-DT, USF1, FOXD3-AS1, ALKBH1, UNC79, F2R, ENSG00000258595, HLTF-AS1, STX17, ANKK1, AIRE, FOS, ACACB, PPIA, SNX2, POLR2B, MIR34AHG, PTPRD, TMIE, ELOB, CPSF4, B4GALT1, SPDYA, ENSG00000224466, TMEM80,
PLA2G7, PLA2R1, AC090630.1, PCYOX1L, LINC01586, AC110769.1, DLC1, MYEOV, LOC100652758, RAB35-AS1, MBD3, CARD10, EPHA5, ENSG00000242337, SCAMP4, FGF13, ALOX12, LARGE2, AL031665.2, TIAM1-AS1, CRAT, CBLN4, PKD2, LINC01252, ANKS6,
ENSG00000232185, LINC01128, TSR2, SLC49A4, LCA5, TSC22D1-AS1, SCX, AC105206.1, ENSG00000226767, SLC39A3, IL15RA, CALU, ENSG00000261548, GCLC, FAM171A2, ZNF277, CFAP46, RHOT1, ENSG00000237863, SPATA20, AC010198.1, PPP1R12C, VAMP8, SATB2-AS1, ZNF688,
FNDC1-AS1, EPHB3, PTMS, DYNLL2, RHOBTB2, ENSG00000232882, EMB, AC002368.1, TXNL4B, PAQR9-AS1, ABTB3, ZBTB6, MTERF2, AC120498.10, PARP8, USP30, MTCH1, TNFRSF8, SGSH, GGT7, GNRHR2P1, CAMKK2, AC021188.1, HRK, GNAZ,
TLL2, ARSJ, PEAK1, PCID2, MIR6893, CHLSN, NCALD, ZNF638, JMJD7-PLA2G4B, SBDSP1, STK32B, ENSG00000262670, MMP7, ZBED6, MRPL22, PHF11, SSC5D, ZFAND6, ENSG00000254929, PALM2, RNA5SP18, LINC00954, ARHGAP18, PRKAR1A, MATCAP1,
MIR4664, LOC124900370, PKNOX2, GTPBP2, AC044849.1, USP14, ITPRIPL2, LOC105370787, AP001432.1, ENSG00000267416, LOC105369147, DTHD1, LOC730098, BTNL12P, GON4L, CHD8, CTXND1, LRRC49, CASK, ETV4, VEPH1, RNFT1-DT, FAUP3, PCNP, SOWAHC,
MYH10, BAG3, ZNF8-DT, FOXF1, PTPN4, RBM20, ANKRD40, GRID2IP, S100A14, ENSG00000266302, ACTR3C, VKORC1, SIX3-AS1, ETV6, LOC102723566, BIRC6, PTPRN, ENSG00000228737, LRRIQ1, GPN3, AMIGO1, BMERB1, SARS1, WSB1, SAPCD2P4,
ILF3, MCOLN3, ISL2, TRAF5, LOC105375875, HMGB1, TMEM203, IPO11, AL049874.3, SLC23A2, MOXD1, PHF3, GALNT16, IL6R, NUMA1, LOC101929073, ABCC3, ASL, SRPRB, GMDS, FDXACB1, MBD4, SELENOH, DUS1L, YY1,
ZHX1, ABI3, PACRGL, HAUS2, ENSG00000268744, MRPS24, NME2, ARHGAP29-AS1, CPLX3, EML3, CERS4, ENSG00000219391, AC243585.2, ENSG00000279161, AP3D1, EEPD1, ATL1, CRTAP, UBXN10, ACBD4, ENSG00000263729, SMPD1, SNORD114-13, RPS2P48, ENSG00000237661,
ZNF75D, ENSG00000206828, GAPVD1, HECTD2, WDR25, ENSG00000250517, HSPB9, NME6, KRABD3, AUTS2, DET1, GLDN, ENSG00000272752, SRD5A1, NFKBIZ, COL1A2, STRN, ZFAND2A, ITGAE, UQCRQ, CACNA1E, NHSL3, ZMYND19, MOGAT1, SMIM26,
SNPH, STX6, CDADC1, ZFX-AS1, COX20, PKMYT1, NELFB, MAPK15, CPAMD8, TP53I13, ENSG00000220734, PMS2, DNAJC7, ZBTB17, CRELD2, PTGDR, RGL1, GM2A, ENSG00000279369, ENSG00000215154, ENSG00000253563, SETMAR, MSLN, RTL10, CDCA7,
AC003102.1, OPRK1, LRRN2, TPD52L1, SLC35A1, SRSF8, ENSG00000236355, HSP90AB1, DHRS4L2, MAPK6-DT, AL592166.1, ENSG00000254518, ST7L, RCHY1, MTUS1, NIN, SGPP2, AC021016.3, PPCDC, KCNH3, EIF4G1, PAWR, ARHGAP9, CD276, DCK,
ENSG00000279259, COMP, DDX42, PELI3, LINC01547, ENSG00000272888, ENSG00000226756, DDX41, ELL, CNPPD1, DCAF17, WASHC5, PLXNA2, PWWP3A, CHRNB4, LRRC46, FGD1, ATXN10, CACNA2D4, CKAP5, GNB1L, HS3ST4, SLC6A3, PLAC8, ENSG00000269095,
C17orf107, HNRNPR, IRF2-DT, ADGRB3, HEBP1, NCAPG2, CCDC174, NMT1, AL139246.5, AP3B2, TFAP2E-AS1, GFRA1, ENSG00000259712, EFCC1, MIR339, ATP1A1-AS1, ENSG00000234323, SLC46A3, PSMD2, TRPV3, LHFPL4, EMG1, TMEM108, ENSG00000253798, AC104393.1,
CDC42BPB, GVQW3, SLC30A3, MIR210HG, SRPK2, MPRIP, RGS9BP, RCN2, MT2A, AC064836.3, HSBP1, GBX1, NT5E, VN1R107P, PALM2AKAP2, METTL26, FILIP1, TNFSF11, BCAR3, ERH, DACT2, VTRNA1-3, HOXC-AS2, VASN, ENSG00000242242,
AC008738.6, SCN4B, MAST4, FAM168B, REXO4, TGFB1I1, ELMOD2, TTC21B, TFPI, TXN, KCNJ2-AS1, ENSG00000225603, MKRN2, RPS21-DT, ZNF555, ENSG00000272081, MAIP1, RAP1GAP, ENSG00000260905, OTULIN, C2CD4C, DUT-AS1, NLRC5, ENSG00000197582, CDK5R1,
RNF126, NELL1, MYH7B, DCLRE1A, PAOX, NIPBL, VIM, SLC27A5, AC022613.2, ST13, RNF146, AAR2, EPC2, MIR4322, PRCC, IMP4, DNAJA3, FRG1FP, ENSG00000111671, SIL1, PPIB, PTGIS, KLHDC2, ENSG00000276538, HS3ST6,
POLDIP2, REEP5, DIAPH1, RNF44, PGRMC1, AC009120.2, ENTPD2, MEN1, DCHS1, USP27X, ENSG00000255864, DBF4, ENSG00000282827, FNDC4, EXOC7, ZNF516-DT, TNFSF12-TNFSF13, SCARF2, LOC124902727, MECP2, ENSG00000250441, AC027373.1, EDC4, ENSG00000271536, ENSG00000246263,
RPS2P29, ZBTB4, ENSG00000255376, ABO, USP12, C5orf63, FTH1P10, HSD52, AP001062.3, CARS2, ENO1-AS1, ENSG00000215878, SLC67A2, LRBA, PFN2, MCFD2, BASP1, ENSG00000269139, SFTPC, ZFAT, S100A2, FIBCD1, ENSG00000267336, TSNARE1, PIGC,
TNFRSF9, KCNH1, SLC35D4, TMEM275, DMRTA2, PTPN21, TLX2, QDPR, ADD1, COXFA4, U2AF2, YTHDF2, ACTR5, RNA5SP372, ENSG00000261459, EP400P1, ACOT7, MCUB, MAPRE3, IPO9-AS1, ITGB1-DT, ENSG00000282949, MTND1P3, FOXJ2, ZZEF1,
AC092468.1, KIF27, CENPK, ENSG00000224318, MIR4479, DHRS12, AL161937.1, LINC03236, LINC02018, GBX2, MT1F, SEC61A1, ENSG00000217801, GAD1, ZYG11A, FSD1, ACSF3, SLC9A3, HM13, ENSG00000280890, RSPH6A, EEF1G, ENSG00000229485, PLEKHG2, LINC01467,
AC098828.2, PAXIP1-DT, HYI-AS1, NGLY1, PHETA1, HOXD8, MIF4GD, NHLRC3, PNPO, GTF2B, THAP7-AS1, SMAD4, SAT1-DT, CCDC38, XPO5, ENSG00000253330, GLIPR1L1, ZNF57, SPART-AS1, GATM, PPP1R7, GAPDHS, HMOX2, PDF, PHPT1,
ANKMY2, CDC14B, RBM14-RBM4, AP001107.3, CNPY1, GLIS1, RAMP2-AS1, ENSG00000256615, AL034546.1, KIAA1755, GPR83, AC006115.1, ORAI2, TFR2, AL356652.1, GLTP, AL049871.1, BCAS4, FGF14-IT1, KARS1P2, ZFPM2, ENSG00000273961, ZDHHC21, MAPKAP1, MIR6765,
G2E3, PPRC1, ARHGEF7, PPP4R2, NPIPB2, SPTAN1, LPGAT1, ENSG00000204003, TRIM9, LBHD2, PTOV1P1, Z95114.4, GARIN5A, ADCK1, EXOSC1, NAXEP1, HIRA, IKBKB-DT, NAA15, MIEF2, GRAMD2B, GPR180, AC012313.9, PHKA2, NQO2-AS1,
ARHGAP17, ENSG00000230658, HORMAD2, MCF2, UTP14A, NR5A2, CDK20, YAE1-DT, UTP4, MTFR1L, EVX1-AS, CATIP-AS1, ENSG00000245059, AC026469.1, LARS2, NAGPA, AC016396.2, ELK3, ENSG00000253552, GLG1, TMEM176A, LANCL2, EIF4B, GRK5, MIR4264,
ETNK1-DT, TIMM29, RNU6-1105P, AC124276.1, LMF2, ACTL6B, INTS6-AS1, KLHL29, SP4, AC004854.2, ENSG00000203709, PLK3, EEF1D, MCM3AP-AS1, PCYT2, GNAO1, AC092143.2, FIGLA, HSD11B1-AS1, PPM1J, FSIP1, RNY4, DECR1, ENSG00000249085, CALCR,
UNC80, MIR3939, ENSG00000280152, ENAH, LOC105374235, TUT7, RCAN3, EXOC2, RASL11A, ENSG00000261431, JMY, MEGF8, HDAC9, OLFM1, TMEM150A, AC090360.1, MNX1, EHD4, THUMPD3-AS1, B4GALT5, NUDT14, MPHOSPH6, EIF3M, CYBRD1, ENSG00000256209,
AL513412.1, LINC01134, ENSG00000224677, ENSG00000166848, YLPM1, ENSG00000267475, LOC124900380, AC011676.4, ENSG00000233905, VGLL3, GPSM1, LDB1, GFAP, ENSG00000272894, LGR6, ENSG00000272556, ENSG00000267312, ERN2, ENSG00000261437, RNASEH1-DT, SNX25P1, NEIL1, TADA2A, PLK5, ENSG00000258658,
SLC24A1, ARPP21, XPOTP1, NUP153, AEN, ENSG00000247699, ANKRD19P, ZNF420, ECHDC1, NANOS1, ENSG00000267314, COMMD2, KPNA6, SEPTIN3, HORMAD2-AS1, ADCYAP1R1, PTDSS2, ARHGAP6, GRK3-AS1, SBNO2, EHD3, ZMIZ1, H2AZ2, MBTPS1, EPS8,
LIMD2, ENSG00000257725, PELO-AS1, OAT, MX1, ASCC1, TMEM221, CCDC144NL, PAN3, LINC03126, ZBTB12, C1orf159, SLC25A36, TMEFF1, SLC35F6, KMT2D, TTC13, SEPTIN5, ENSG00000260093, LINC00879, LINC01844, GSX2, ENSG00000272967, ENSG00000186301, ENSG00000259753,
PAFAH1B1, APBB3, TESMIN, INSC, RNF121, ENSG00000270419, ENSG00000256030, AC092162.2, HAS3, LCOR, SHISA9, LGR4, THOC7, MGAT1, TMEM132A, SELENOO, PRTG, PNRC1-DT, FAM86KP, ENSG00000256844, RIBC2, ZFYVE21, CD164L2, GIPR, LRRC36,
POLL, ENSG00000281548, DEPDC4, DLX3, MBTPS2, LINC01414, TMEM208, NAA10, ZNF891, MOSMO, FER1L6-AS2, FBXO21, LINC02674, SLC25A48, AC092119.3, ENSG00000198788, FAM241B, NAMPT, ENSG00000241353, PLXDC2, FBXL18, C5orf15, MRPL1, EBF1, CEACAM6,
NDUFS3, CSF1, SYS1, ORAI1, PATJ, SMTN, DCUN1D2, ING2, GPANK1, GNG7, ZFYVE26, AC004637.1, GEM, PLEKHH1, ENSG00000268510, PEPD, OSMR, PPP1R16A, AC005523.1, NLRP5, DMKN, EOLA1, SENP3, FBXW2, ELK1P1,
MEF2D, ENSG00000251593, MARCHF9, SEC24D, SMIM10L1, NEK9, LSP1P4, LOC101928008, TBC1D13, SLC7A6OS, DHRS4-AS1, NPAS2, MAML1, SOS2, CABP1-DT, RALGAPA2, SQSTM1, ENSG00000279611, CABP7-DT, ENSG00000179277, CREB3, NUP160, TSGA10, NFIL3, HOXD13,
ENSG00000255533, CPAMD8P1, ENSG00000279174, EBPL, ENSG00000260806, RBFOX2, FMC1, ENSG00000272662, AC007029.1, VWCE, CDK19, DNAAF4, ENSG00000213434, AC084082.1, ENSG00000268643, IQCK, ENSG00000260213, PEX1, NBN, TCAM1P, DNAAF11, UTP25, TULP3, ENSG00000259687, ZNF780B,
DIS3, AMD1, CDK7, GCNT1, SYTL2, EVX1, HOXA7, COX4I1, ENSG00000276722, UAP1L1, EFHC1, ABHD17A, OOEP, NEUROG2, CEP95, EMX2, GPR37, TBC1D22A, GIMAP5, RNU6-140P, LINC01946, ENSG00000214455, HIF1A-AS3, TXNL1, MAT2A,
ENSG00000277598, KANK3, DIS3L-AS1, ENSG00000224861, AF067845.5, PTMA, KCNK9, TIMM21, SLC39A9, ENSG00000260281, ENSG00000224669, NEK6, BTBD9, AC073508.3, ENSG00000278982, TLCD4-RWDD3, AC107241.1, ENSG00000254502, ENSG00000280312, CFAP418, UACA, MIR9-1HG, RASIP1, ENSG00000257643, CLDND1,
KAT2B, KCNQ2, TAL1, CDC25B, GATAD2A, AC015712.4, MOB4, ENSG00000241295, NEURL1B, BNC1, GLT1D1, C9orf78, MLLT10, ZNF70, RAB11B, CATSPERG, AC009061.1, MYO1C, AC130343.2, HNRNPDL, ADAMTS19, ENSG00000249359, TRUB2, WDR18, ATXN8OS,
CAMKK1, AC010980.1, ART3, EXD1, ADAM12, CEP43, TAPT1-AS1, NLGN4X, SDHAP3, GFOD1, TRIM29, ENSG00000225675, UFD1, GALR1, NPTX2, MICALL2, TMEM54, ENSG00000225979, RAB1A, TOR1AIP1, BCAM, MGAT3, SMOX, ITGB1BP1, CDH20,
ILF2, LSM4, ENSG00000205716, LOC127814295, STC2, FKBP8, PTH1R, CCR1, TRAJ16, MTMR4, CYP11A1, NSA2, DOK4, SUMO2, FANCD2, PROCA1, ENSG00000277602, HDAC11, PNMA1, MRTFB, ENSG00000254348, PRAME, TTLL4, ETFRF1, PKP4-AS1,
ENSG00000255193, MVB12A, MAJIN, RGPD8, MXI1, CBARP, FTH1P6, URAHP, ENSG00000274547, ENSG00000225905, ZSCAN25, IGFL2-AS1, FTHL18P, ENSG00000259592, ZNF343, AC010271.2, SALL1, ARVCF, TM9SF1, TMEM200B, SERINC3, CASC2, GALK2, SLC16A6, RRP36,
ZDBF2, SLC47A1, RNF145, TMEM161B, LINC00861, SMTNL2, ZSCAN18, STXBP5, INAFM1, FPGS, OSBPL11, ENSG00000237786, DCTN5, ENSG00000279865, TPI1P2, SYDE1, GJA3, CORIN, PSMG3, EOMES, LINC02345, AL118522.1, ATXN7L3, CACNA1G-AS1, SKI,
ING1, SERHL, ZMAT1, ENSG00000254893, ARHGAP45, SNTG2, TNFAIP8, HOXA4, AC005618.2, PARD6B, ZNF236-DT, TMEM91, RWDD1, WDR41, ZIK1, NSD1, THBS3-AS1, ENSG00000264148, DNAH1, B4GALT3, AL359764.1, EXD3, FN1, ENSG00000261226, SOHLH2,
AC012322.1, AC106744.1, PASD1, ZNF219, SMAD9, ENSG00000233850, ENSG00000234629, NDC80, KLK4, STOML1, RPL23AP79, NPM2, DAP3, RALGPS1, FAM149A, TMEM17, ENSG00000272524, JAG2, ELOVL2, ENSG00000137843, TTC39A, ILDR1, AC027644.3, PIWIL1, ATP5MC2,
ALG6, PIN1-DT, IRF2BPL, FLT4, DGKG, CTSH, TAF5LP1, EYA3, CARHSP1-DT, ENSG00000279986, ENSG00000258529, PAIP1, HOXD3, TRPM7, AC110285.6, ENSG00000270902, KLHDC1, PRRG3, ENSG00000237517, CRYGN, BBOF1, PSMC2, CYP2D6, UBXN4, HOOK1,
CNIH2, ENSG00000283151, THSD7A, GIHCG, ENSG00000257935, PPIF, MIR6720, STAU1, CCDC78, UNCX, CYS1, MAP3K14, SLC66A3, IGSF9B, ATP6V1H, ASTN1, JAKMIP1-DT, AC015802.4, SEPTIN1, ENSG00000282865, ENSG00000255949, ACADS, ENSG00000227468, ENSG00000234383, ENSG00000276210,
RNPEP, GSTO1, DAP-DT, ABCA5, LINC00682, CHST10, PRPH, ENSG00000282889, EPCIP-AS1, FHAD1, SNORA24B, ZNF12, RNU6-921P, ARHGEF39, AC136489.1, LINC03133, ENSG00000224040, PLEKHO2, TMEM229A, AMMECR1, TIFA, NRG3, ENSG00000225238, DOK1, ZNF653,
TRMT1, EXOSC9, PLCXD1, HS3ST3A1, RAB29, ENSG00000228305, TLCD1, SLC45A3, SH3GLB2, CCDC124, TMEM126B, LOC124904137, RTN4RL2, BZW2, ALDH4A1, YAF2, MRPS7, ZNF746, TSHR, SEC13, POU4F3, ALKAL1, HOXA9, FUT3, AL391095.2,
SH3GL2, RBM25, BCAR1, RORB, BX072579.2, MED9, TRIM3, IQSEC2, CAMK4, TM4SF18-AS1, RPS10-NUDT3, DUSP19, ZNF770, ENSG00000283619, RPS6KL1, SEMA6D, AL138831.1, ADPRH, MRRF, MYBBP1A, DNAJB2, ENSG00000229931, AC005256.1, SMIM7, KCNA1,
PPFIA3, LOC105377155, AC011287.2, STX2, PGLS-DT, NETO1, BOD1L1, ENSG00000267321, FAIM2, NUDT22, IFT56, PACSIN1, EHBP1, UBP1, FYN, NFKBIA, SLC25A6, CYP2W1, TRIM37, AC108865.1, PROS1, ADIPOR1, TMEM240, PARN, AL135960.1,
VTRNA1-2, CDC73, BCAP29, ENSG00000280338, ITGA2, RPAIN, FBXL16, RBM33, AC068831.6, PIGT, TUBGCP6, ACADM, NARF, ENSG00000226886, ESR1, LINC02166, LOC102724135, SAMD11, NCOA2, TMEM271, ZNF487, KPNB1-DT, USP19, TMEM147-AS1, TUBA3FP,
NOTCH1, CERK, PRR12, TSEN54, RTN2, SEPHS1, PPM1F, DGCR8, ENSG00000258828, MSH2, ENSG00000234025, ABAT, HACE1, C1QTNF8, FAM110A, HBP1, CCDC63, RAB26, GNAQ, ACER3, IQCH-AS1, KIF1C, TCFL5, ENSG00000266441, LYSMD1,
MRPL3, RNA5SP176, MAP3K10, ORC4, LRRC14, LRRC74B, MRC2, WDR82, TBC1D16, PTPN11, SMARCA2, TEX10, GEN1, PARP16, B3GNT5, HELZ, SLC25A42, AC004882.2, EPIST, ENSG00000263366, UBE2E2, CFL1, NUP50-DT, CDK6, ENSG00000184303,
ZNF71, HECW2, ENSG00000267280, KCNH2, C1orf220, ZEB2, KTN1, MAPK11, SLC43A3, NOC2L, OLFML2B, ENSG00000279613, CCAR2, CDKN2C, LRRC37A5P, SRSF7, UQCR10, AL109945.1, PDCD2P1, NDFIP2-AS1, MINDY4, FLT1, TMED9, GNB4, MRPL55,
NIT2, ENSG00000219700, LINC01431, C1GALT1, PDE4A, SCYL1, AC134682.1, CCDC150, LOC100419318, AXL, LEPROT, SHROOM3, AC011498.2, PANK3, KIF15, CRY1, MEA1, ALG1L9P, ENSG00000261522, COIL, KMT5B, SLC16A9, NR4A3, SESTD1, ENSG00000283023,
ENSG00000279692, TMEM51-AS1, DANCR, POLE4, FLJ13224, MYH9, MAGEF1, DDX27, SLC25A15, KCNS3, LRRK1, TBC1D20, VIRMA, RHOQ, RASGEF1C, ZNF224, ISYNA1, TH2LCRR, TPT1, SBNO1, FBXW4, ENSG00000260657, FKBP1C, P3H3, ENSG00000231881,
XKR5, FBXO28, FAM3C, ENSG00000237782, SURF4, AC139149.1, SNX3, MRPS11, IFT25, TTPA, OTOP1, PDIA6, ENSG00000263503, PENK, SLC43A2, TLX1, AL359694.2, PABPC4L, ENSG00000234562, MYL5, AC061961.1, HIPK3, C6orf62, UBFD1, ENSG00000270257,
SEPTIN8, VWA3B, ATG3, DNAH8, MTA3, ZNF853, MSANTD3, RPL21, BLTP3B, METTL21A, ZBTB1, DCBLD1, AC233992.3, ENSG00000278953, TMSB15B, IFFO2, ENSG00000267059, ENSG00000267110, LIFR-AS1, CFL2, ZNF354A, TNFAIP2, FAU, SNAI3, EPHA1,
ARGLU1, RNU5F-4P, DNAH9, ENSG00000163156, AC024651.2, TUBB3, ENSG00000229836, PSMC1P3, WNT5B, SDF4, NUP155, ZNF423, ENSG00000250644, SLC1A3, DLG3, AL390778.1, NSUN2, CRYZL1, CREBRF, AKIP1, ENSG00000224637, RNA5SP393, RYR3, RGP1, AC009075.1
